Organism: Homo sapiens
Source: ChEA3 tissue library, circulatory
Content: genes co-expressed with the factor in samples of this tissue

Co-expressed genes (300):
PPFIA3, DNAAF3, CITED4, F12, SLC25A39, ACD, PRR36, GLTPD2, ADRM1, BRSK2, CCDC22, CDRT15P10, CNFN, WASH7P, C19orf33, ADISSP, CAMSAP3, OTX1, TMUB1, FAM174C, CRYBG2, ITPKA, CCNO, CCNE1, EBI3,
AC007325.4, C1orf159, RHOF, LRFN1, CYBA, CIB2, GAD1, TIMM17B, SYNGR3, CD70, MT2A, IGFL1, FBXL16, ATP6V0E2, DLL3, PROC, PUSL1, H2AB2, TMEM54, FAHD2B, BAIAP2L1, PFN1, MAD2L2, HSD17B10, IRX2-DT,
CNIH2, PRSS22, PPP1R16A, CNTROB, BCL2L12, NMU, SLC25A10, SAC3D1, PDZK1IP1, RASSF7, LAGE3, GSS, ASPNAT, RTN4R, TMEM191B, ARHGEF16, NRG2, LSR, HES6, ADGRB1, DEF8, GRB7, PTGES2, STRA13, PPM1J,
MT1E, HSPBP1, TMEM52, KRT8, FAM201B, HMSD, WFDC2, GALNT14, SFN, ZNF593, RPL8, SNX8, C1QL4, KREMEN2, SPATA2L, PADI1, CHMP1A, C10orf55, RNF126, CSPG5, GPRIN1, RHEBL1, HRAS, RAP1GAP, ATP5F1D,
OR2B6, AHCY, MRPL12, BSG, RSPH1, SLC39A3, H2AB3, VSTM1, STK32C, MYEOV, AURKAIP1, ECE2, DNTTIP1, TMEM160, LRRN4, EMC9, KCTD14, PDZD4, KIRREL2, COL26A1, TUBG1, SPATA33, DRC10, TOMM40, PHF21B,
ERI3, RIBC1, CDK5R2, PLEK2, REEP6, RP11-81A22.5, KRT15, MANEAL, CHRM4, GJB3, EIF6, POLR2E, NEUROG2, SLC66A1, GRK6, LBX1, DGCR6L, TBC1D2, LRRC46, UBE2S, TSEN54, C1QL1, DKKL1, ENTPD2, ROPN1L,
INSM2, FBXO2, TMEM191A, MBLAC1, PDRG1, ACOT7, CDT1, IRF3, MST1R, BOP1, MAPK8IP2, CLPSL2, S100A2, PLP2, GPR3, BP-2171C21.4, CPNE7, MT1JP, GEMIN8P4, LARGE2, CYC1, PKP3, MNX1, PEMT, POMGNT2,
PAXX, PKMYT1, GPX4, NCOR1P1, NBEAP3, KPTN, KATNB1, SH2B2, DBNDD2, MCAT, PSG9, SPR, TNNT1, ELFN1, WRAP53, S100A6, RPS6KA1, RHOV, RECQL4, MTG2, RALY, TSEN34, PDF, MCIDAS, PAM16,
PAFAH1B3, SLC35H1, EEF1A2, C19orf25, MAP7, HOXC13, HKDC1, CEP131, TERT, PQBP1, SPINT2, RBFA, SLC66A2, KISS1R, MECR, ZMYND19, PLAU, NSUN5, SLC2A4RG, FAM241B, ENDOG, BBLN, AC004556.1, WRAP73, CAMK2N2,
PYCR3, FAHD2CP, CLDN1, TRIM7, UPK2, SYNGR2, EXOSC5, CLPTM1L, DDX27, VSIG10L, NSFL1C, ECI1, LHX1, TGM4, NSMF, FBXL6, ELFN2, GPR39, PIERCE1, RP11-259G18.1, CATSPERZ, SPDYE17, CLUH, RAB19, GPKOW,
RASGEF1C, USP43, OTP, UGT2B7, SPEF1, ATAD3A, ARHGEF5, HCN2, PAQR4, SLCO4A1, RP11-392E22.9, HOXD11, ZDHHC12, NETO1, NOTUM, NABP2, CORT, NAA80, WWC1, UCN2, NUDT1, KIAA0319, KIFC2, SDHAF1, TP73,
OVOL2, UQCRC1, KRT18, MATN4, ISYNA1, PEX16, PLEKHG4B, HMGB2P1, MLF2, ACTR5, STK11IP, LRFN4, TRIP10, MRPS34, CTU2, E2F1, YDJC, TTC9B, F8A1, PRR7, TRAIP, ENO1, AP1M2, SMKR1, KLHL17

Transcription factor: PRDM12 (PR/SET domain 12)
